Organism: Homo sapiens
Source: Enrichr library DisGeNET
Set type: genes associated with a disease
Resource: https://www.disgenet.org

Genes (29):
- ABCB1 (ATP binding cassette subfamily B member 1)
- ANXA2 (annexin A2)
- BMP6 (bone morphogenetic protein 6)
- CA2 (carbonic anhydrase 2)
- CLCN7 (Cl-/H+ antiporter 7)
- COL2A1 (collagen type II alpha 1 chain)
- CREBBP (CREB binding lysine acetyltransferase)
- CTNNB1 (catenin beta 1)
- EXT1 (exostosin glycosyltransferase 1)
- EXT2 (exostosin glycosyltransferase 2)
- F5 (coagulation factor V)
- GBA1 (glucosylceramidase beta 1)
- HBB (hemoglobin subunit beta)
- HIF1A (hypoxia inducible factor 1 subunit alpha)
- IL17A (interleukin 17A)
- IL23R (interleukin 23 receptor)
- KL (klotho)
- MMP2 (matrix metallopeptidase 2)
- MTHFR (methylenetetrahydrofolate reductase)
- NOS3 (nitric oxide synthase 3)
- PON1 (paraoxonase 1)
- PPARG (peroxisome proliferator activated receptor gamma)
- PTPN11 (protein tyrosine phosphatase non-receptor type 11)
- SCARB2 (scavenger receptor class B member 2)
- SERPINE1 (serpin family E member 1)
- SH3PXD2B (SH3 and PX domains 2B)
- SREBF1 (sterol regulatory element binding transcription factor 1)
- TFPI (tissue factor pathway inhibitor)
- TP53 (tumor protein p53)

Gene list: Bone necrosis
